Organism: Homo sapiens
Source: ChEA3 tissue library, prostate
Content: genes co-expressed with the factor in samples of this tissue

Co-expressed genes (300):
ACKR5, RP11-885B4.2, OR5BK1P, RP11-69H7.2, RP11-382B18.5, OR7E101P, GOLGA8M, RP11-182J1.14, ADGRG3, BMS1P21, RP11-727A23.8, UBE2Q2P6, GS1-600G8.4, UBE2Q2P16, CTD-2547E10.6, CHST4, OR5BT1P, RPL23AP11, CAPN3, CCDC33, RRN3P2, RP11-508N22.9, OR8T1P, ENDOU, RP11-586K12.13,
RP11-15B24.3, RP11-506K19.1, RP11-303G3.6, CLDN34, DEFB109B, BMS1P3, AC025263.3, AC004381.8, PFN1P3, REG3A, RP11-403P17.5, CD99P1, RP11-403I13.4, PARP4P3, OR5E1P, EEF1DP7, ALPI, PPP1R2P1, GLUD1P6, WFIKKN2, CSH1, RP11-536C10.20, RP11-433C9.3, XX-FW81066F1.2, SIGLEC6,
RP11-402G3.5, RPL23AP51, RP11-407P15.1, RP5-937E21.8, FAM238A, DEFB131A, RP11-741G21.1, RP11-157L3.6, IGKJ2, SIGLEC22P, AC055876.1, RP11-342A23.1, RP11-192I24.1, RP11-536C10.12, PGA5, RP1-172N19.1, RP13-33H18.1, RP11-343C2.7, CTD-2313N18.7, RP11-605P22.1, RP11-697N18.3, ARSLP1, DEFB109D, RP11-481L19.3, AC073135.8,
CICP6, ANKFN1, PTP4A1P6, OR6E1P, RP11-106M3.2, TMEM247, RP11-123K3.4, RP11-1221G12.2, AC007228.8, FIGNL2, HSFY2, CLEC19A, RP11-100G15.10, RP11-404P21.9, LDC1P, RP11-236F9.2, TPTE2P5, UBE2Q2P11, RP11-98L12.2, BPIFB9P, GOLGA2P2Y, AP002884.2, ANTXRLP1, CSH2, RP4-614O4.11,
CTD-2285G11.1, TRGV1, LINC00674, RP11-215A19.2, OR52V1P, CSPG4P5, GPR65, AC093063.2, RAB40AL, RP13-228J13.10, AC005779.2, MRPL35P3, CTD-2649C14.1, MIPEPP3, RP13-210D15.4, ABCB1, IDSP1, EEF1DP2, RP11-23J9.6, RP4-809F18.1, ESRRAP2, RP11-77K12.5, RP11-369J21.13, KRT8P47, SULT1A2,
PKD1L3, AP005242.1, ZNF705A, AC016582.2, ANKRD62P1, OR2A1, RP11-193F5.4, TBC1D26, GS1-124K5.8, TSSK1B, TRGV5, SAA2-SAA4, RBMY2BP, ULK4P2, CSPG4P13, AC090774.2, SMIM2, ENPP7P1, FAM74A3, RP11-474N8.9, RP11-844P9.2, RPL13P6, RP11-795F19.5, LA16C-306E5.2, TEX21P,
RP11-505K9.4, RP11-141C7.5, CCDC196, RP11-727A23.1, RP11-145E5.5, ADAM20P1, ACOT6, RP11-212P7.1, AC023908.1, IL21, SMURF2P1, DMBT1, AC010642.2, GS1-259H13.13, AL365273.1, HMGN2P27, FGF10, IGKJ1, CYP4A26P, MRPS31P4, BCRP7, ULK4P1, PTCHD3P1, GPR79P, RP11-23J9.7,
SVIL2P, ENPP7P2, CYP2G1P, FAM86KP, HCG27, KLF17P2, CTXND1, ENPP7P7, PYY2, RP13-210D15.9, FAM90A2P, FAM86FP, SPDYE18, NME2P1, CLCP1, FDPSP7, RP11-65B7.2, CTXN2, RP11-266K4.1, REP15, INHCAP, CLEC20A, RP11-64D22.5, CADM3, GOLGA8O,
ANKRD18CP, ATE1OSP, RP11-402G3.3, ENPP7P3, PRSS51, BMS1P7, TRDC, MRPL42P4, RP11-403F21.4, CELF6, RP11-392E22.5, LGALS17A, MOXD2P, C5orf67, PPP1R2P4, OR9K1P, CTD-2207L17.1, PCBP2, C14orf180, FAM187B2P, OR7E12P, RPSAP41, SPTLC1P1, RP11-98L5.5, GUCY2C,
PGBD4P3, RFPL1, MALRD1, NINJ2, C3orf85, PIK3R6, ZCCHC18, IDI2, ATXN3L, DEFB109A, RP11-73B2.6, RP11-343C2.9, RP11-100G15.12, RP1-37E16.12, LILRA4, CR848007.2, TSSK2, RP11-551L14.8, IMPA1P1, DASS-23B5.1, CTB-161M19.2, PDE4DIPP4, CYP4F24P, RP11-119D9.4, ZNF512,
RP11-81A22.5, RP3-370M22.8, SLC6A21P, VPS11, NRN1L, RPS4XP16, TCP10L, ENPP7P4, CICP4, CTD-2666L21.1, UGT2A3, RP11-231C14.6, CDX1, RP11-1223D19.1, MTTP, TCAF2P1, GRIFIN, CTD-2104P17.1, KIZ, RP11-214K3.25, FAM91A3P, ZBTB32, ITLN2, RP11-346J10.2, AC093724.2,
RP11-248C1.3, RP11-401E9.3, ADGRE1, RP11-529H20.3, OR5AH1P, RP11-206L10.8, RNF186, BBOF1, LGALS9DP, OR7E126P, ADAD2, GCSHP3, BLID, ACSM5P1, OR10AB1P, DRICH1, RP5-1173I20.1, CDRT15, RP11-96C23.11, PLGLB2, GS1-114I9.3, PPP2R2D, RP11-340E6.1, GIMD1, CCL27

Transcription factor: NR2E3 (nuclear receptor subfamily 2 group E member 3)
